Organism: Saccharomyces cerevisiae S288C
Source: Alliance of Genome Resources disease annotations
Evidence codes: IEA electronic annotation

Associated genes (21):
- GAT1 (Gat1p): implicated via orthology, IEA based on GATA1 (Hsa)
- ADE6 (phosphoribosylformylglycinamidine synthase): marker via orthology, IEA based on PFAS (Hsa)
- EFT1 (elongation factor 2): marker via orthology, IEA based on EEF2 (Hsa)
- MGT1 (methylated-DNA--protein-cysteine methyltransferase): marker via orthology, IEA based on Mgmt (Rno)
- ABF2 (DNA-binding protein ABF2): marker via orthology, IEA based on Hmgb1 (Rno)
- EFT2 (elongation factor 2): marker via orthology, IEA based on EEF2 (Hsa)
- KEX2 (kexin KEX2): marker via orthology, IEA based on PCSK5 (Hsa)
- ICT1 (lysophosphatidic acid acyltransferase ICT1): marker via orthology, IEA based on ABHD5 (Hsa) | implicated via orthology, IEA based on ABHD5 (Hsa)
- GTT2 (glutathione transferase GTT2): marker via orthology, IEA based on GSTT1 (Hsa)
- ECM18 (alpha/beta hydrolase family protein): marker via orthology, IEA based on ABHD5 (Hsa) | implicated via orthology, IEA based on ABHD5 (Hsa)
- CLD1 (carboxylic ester hydrolase): marker via orthology, IEA based on ABHD5 (Hsa) | implicated via orthology, IEA based on ABHD5 (Hsa)
- SMC2 (condensin subunit SMC2): implicated via orthology, IEA based on SMC2 (Hsa)
- NPL3 (mRNA-binding protein NPL3): marker via orthology, IEA based on SRSF4 (Hsa), SRSF5 (Hsa), SRSF6 (Hsa)
- RNY1 (ribonuclease T2): implicated via orthology, IEA based on RNASET2 (Hsa)
- FUS3 (mitogen-activated serine/threonine-protein kinase FUS3): implicated via orthology, IEA based on MAPK1 (Hsa), MAPK3 (Hsa)
- KSS1 (mitogen-activated serine/threonine-protein kinase KSS1): implicated via orthology, IEA based on MAPK1 (Hsa), MAPK3 (Hsa)
- FKH1 (forkhead family transcription factor FKH1): marker via orthology, IEA based on FOXA1 (Hsa)
- CYC8 (transcription regulator CYC8): implicated via orthology, IEA based on KDM6A (Hsa)
- GZF3 (Gzf3p): implicated via orthology, IEA based on GATA1 (Hsa)
- PBS2 (mitogen-activated protein kinase kinase PBS2): implicated via orthology, IEA based on MAP2K7 (Hsa)
- HEM15 (ferrochelatase HEM15): marker via orthology, IEA based on FECH (Hsa)

Disease: colon adenocarcinoma
A colon carcinoma that derives from epithelial cells of glandular origin.
Identifier: DOID:234
Synonyms: adenocarcinoma of colon; adenocarcinoma of the colon; colonic adenocarcinoma
Parent terms: is a colorectal adenocarcinoma; is a large intestine adenocarcinoma; is a colon carcinoma
